Organism: Caenorhabditis elegans
Source: Alliance of Genome Resources disease annotations
Evidence codes: IEA electronic annotation

Associated genes (1):
- chl-1 (ATP-dependent DNA helicase chl-1): implicated via orthology, IEA based on CHL1 (Sce), DDX11 (Hsa), ddx11 (Dre)

Disease: Warsaw breakage syndrome
A syndrome mainly characterized by severe congenital microcephaly, growth restriction, and sensorineural hearing loss due to cochlear hypoplasia and that has material basis in homozygous or compound heterozygous mutation in the DDX11 gene on chromosome 12p11.
Identifier: DOID:0060535
Synonyms: WABS
Parent terms: is a autosomal recessive disease; is a syndrome; is a Chromosome Breakage
